protein localization to basolateral plasma membrane (GO:1903361)
Caenorhabditis elegans, WormEnrichr library GO Biological Process GeneRIF Predicted zscore

Set type: genes predicted for the term from their co-expression with genes already linked to it

Genes (200):
ace-2, acy-3, alp-1, ampd-1, atgp-1, bar-1, bcf-1, blmp-1, C18B2.5, cdap-2, cdh-1, chc-1, clc-8, copa-1, copb-1, copb-2, cpna-1, ctsa-2, dapk-1, dct-6, deb-1, dec-7, dhcr-24, dnbp-1, dsc-4,
eat-17, eat-6, eef-1A.2, eelo-2, egl-15, egl-19, egl-44, egl-8, elo-3, emb-9, epg-3, epg-5, erm-1, F07A11.4, F13D2.1, F14B8.5, F21C10.7, F28C1.3, F43B10.1, F54D1.6, F55H12.3, F56F10.1, fard-1, fbl-1, fdgt-1,
fln-2, frm-7, fshr-1, fut-8, gbf-1, gck-3, gck-4, gei-1, gid-2, gly-5, gly-6, gly-7, gon-1, gon-2, gtl-1, hda-4, hecd-1, hgap-2, him-4, hir-1, hpo-11, hpo-34, hrg-11.3, hum-1, hum-4,
hum-6, ifb-1, ifb-2, ifd-1, ifo-1, ifp-1, inx-15, inx-16, irg-7, itr-1, itx-1, K02F3.2, K04A8.1, kcc-1, kcc-2, kdin-1, ketn-1, kin-2, klf-1, klp-4, kola-2, kola-5, larp-1, let-2, let-805,
lim-8, M04C3.1, mans-2, maph-1.1, math-26, math-4, mca-3, mct-3, mct-4, mig-6, mlk-1, mma-1, mnr-1, mrp-1, ncx-2, nep-17, nep-2, nep-22, nhl-1, nhr-119, nhr-41, nhx-8, nid-1, nkb-1, nra-4,
nrfl-1, pad-1, par-1, pat-12, pat-2, pcp-1, pcp-3, pept-1, pes-7, pezo-1, phkg-1, plc-2, pld-1, plx-1, pod-2, ptr-21, R09H10.5, R148.3, rbc-1, rbc-2, rde-12, rhgf-3, rig-6, rpl-6, rskn-2,
scav-1, scyl-1, sec-23, sec-24.1, sel-2, shn-1, sma-5, sma-9, smp-2, spin-1, sqd-1, T04B8.5, T16G12.1, T19D12.1, T21C9.6, T23F2.2, tag-123, tax-6, tbc-14, tln-1, tmem-24, trak-1, tsg-101, tub-2, unc-116,
unc-44, unc-52, unc-53, unc-68, unc-70, unc-82, unc-83, uso-1, vab-10, vab-19, vgln-1, vha-11, vha-16, vha-6, wdr-62, Y102A11A.3, Y16B4A.2, Y39A1A.22, Y41D4A.4, Y47G6A.5, Y54F10AM.8, Y56A3A.2, Y75B8A.6, zfh-2, zoo-1
